Organism: Caenorhabditis elegans
Source: WormBase development annotations

Genes expressed at this stage: WBPaper00040986 (112):
- alr-1 (Homeobox ARX homolog alr-1)
- aptf-4 (Transcription factor aptf-4)
- attf-2 (AT hook Transcription Factor family)
- attf-4 (AT hook-containing protein attf-4)
- B0310.2 (C2H2-type domain-containing protein;Putative zinc finger protein B0310.2)
- C25D7.10 (TPT domain-containing protein)
- C50F7.5 (Basic proline-rich protein)
- cdc-5L (Cell division cycle 5-like protein)
- ceh-16 (Homeobox protein engrailed-like ceh-16)
- ceh-21 (Homeobox protein ceh-21)
- ceh-27 (Homeobox domain-containing protein)
- ceh-36 (Homeobox protein ceh-36)
- ceh-41 (Homeobox domain-containing protein)
- ceh-43 (Homeobox domain-containing protein;Homeobox protein ceh-43)
- ceh-6 (Homeobox protein ceh-6)
- cep-1 (Transcription factor cep-1)
- cnd-1 (Neurogenic differentiation factor 1)
- cwn-1 (Protein Wnt-1)
- dhhc-10 (Palmitoyltransferase)
- die-1 (C2H2-type domain-containing protein)
- dmd-4 (Doublesex- and mab-3-related transcription factor dmd-4)
- dpl-1 (Transcription factor dpl-1)
- dpy-31 (Zinc metalloproteinase dpy-31)
- dsl-1 (Delta-like protein dsl-1)
- eef-1A.1 (Elongation factor 1-alpha)
- egl-27 (Egg-laying defective protein 27;GATA-type domain-containing protein)
- egl-5 (Homeobox protein egl-5)
- elt-1 (GATA-type domain-containing protein;Transcription factor elt-1)
- elt-2 (Transcription factor elt-2)
- elt-6 (Transcription factor elt-6)
- eor-1 (C2H2-type domain-containing protein;Zinc finger protein)
- F16B12.6 (DUF7747 domain-containing protein)
- F21D5.9 (C2H2-type domain-containing protein)
- fkh-4 (Forkhead box protein fkh-4)
- gadr-1 (pseudo)
- glp-1 (glp-1/Notch intracellular domain)
- his-72 (Histone H3.3 type 2)
- hlh-1 (Myoblast determination protein 1 homolog)
- hlh-16 (BHLH domain-containing protein)
- hlh-26 (Helix-loop-helix protein 26)
- hlh-3 (Helix-loop-helix protein 3)
- hmg-1.2 (High mobility group protein 1.2)
- hmg-11 (HMG)
- hnd-1 (Hand transcription factor 1)
- hsp-3 (Heat shock 70 kDa protein C)
- irx-1 (Putative iroquois-class homeodomain protein irx-1)
- isw-1 (Chromatin-remodeling complex ATPase chain isw-1)
- lgmn-1 (legumain)
- lin-1 (ETS domain-containing protein)
- lin-11 (Protein lin-11)
- lin-13 (Zinc finger protein lin-13)
- lin-26 (Transcription factor lin-26)
- lin-32 (Protein lin-32)
- lin-39 (Homeobox protein lin-39)
- lir-2 (C2H2-type domain-containing protein)
- lsy-27 (Zinc finger protein lsy-27)
- mab-5 (Homeobox protein mab-5)
- madf-10 (MADF domain-containing protein)
- mel-28 (Protein mel-28)
- mep-1 (MOG interacting and ectopic P-granules protein 1)
- mir-57 (ncRNA)
- mml-1 (BHLH domain-containing protein;Protein WBSCR14 homolog)
- mnm-2 (Zinc finger protein mnm-2)
- moe-3 (CCCH-type zinc finger protein moe-3)
- myrf-2 (Myelin regulatory factor homolog 2, N-terminal)
- nfyb-1 (Nuclear transcription factor Y subunit nfyb-1)
- nhr-171 (Nuclear receptor domain-containing protein)
- nhr-2 (Nuclear hormone receptor family member nhr-2)
- nhr-23 (Nuclear hormone receptor family member nhr-23)
- nhr-25 (Nuclear hormone receptor family member nhr-25)
- nhr-49 (NR LBD domain-containing protein;Nuclear hormone receptor family member nhr-49)
- nhr-57 (Nuclear hormone receptor family member nhr-57)
- nhr-67 (Nuclear hormone receptor family member nhr-67)
- nhr-68 (NR LBD domain-containing protein;Nuclear hormone receptor family member nhr-68)
- nhr-69 (Nuclear hormone receptor family member nhr-69)
- nhr-79 (Nuclear hormone receptor family member nhr-79;Nuclear receptor domain-containing protein)
- nob-1 (Homeobox protein nob-1)
- pal-1 (Homeobox protein pal-1)
- pax-3 (Paired box protein 3 homolog)
- pbrm-1 (Bromo domain-containing protein;HMG box domain-containing protein)
- pes-1 (Forkhead box protein pes-1)
- pgp-2 (ABC-type xenobiotic transporter)
- pgp-3 (Multidrug resistance protein pgp-3)
- pha-4 (Defective pharyngeal development protein 4)
- pros-1 (Homeobox protein prospero homolog 1)
- R144.3 (C2H2-type domain-containing protein)
- rad-54.L2 (Helicase ARIP4;Helicase ATP-binding domain-containing protein)
- rbm-26 (C3H1-type domain-containing protein;RRM domain-containing protein)
- ref-1 (Regulator of fusion ref-1)
- ref-2 (Zinc finger transcription factor ref-2)
- saeg-2 (Suppressor of activated egl-4 protein 2)
- sdz-28 (BTB domain-containing protein)
- sdz-38 (C2H2-type domain-containing protein)
- sea-1 (T-box transcription factor 18)
- skr-8 (Skp1-related protein)
- sma-9 (Transcription factor sma-9)
- sup-37 (C2H2-type domain-containing protein)
- swsn-7 (ARID domain-containing protein;SWI/SNF chromatin remodeling complex subunit swsn-7)
- T22C8.3 (C2H2-type domain-containing protein)
- tbx-11 (Putative T-box protein 11)
- tbx-35 (T-box transcription factor tbx-35)
- tbx-38 (T-box protein 38)
- tbx-8 (T-box transcription factor tbx-8)
- tbx-9 (T-box transcription factor tbx-9)
- tlp-1 (Zinc finger protein tlp-1)
- tps-2 (Alpha,alpha-trehalose-phosphate synthase;Trehalose-6-phosphate phosphatase C-terminal domain-containing protein)
- ttx-3 (LIM/homeobox protein ttx-3)
- unc-130 (Forkhead box protein unc-130)
- vab-7 (Homeobox protein vab-7)
- zip-8 (bZIP transcription factor 8)
- zip-9 (BZIP domain-containing protein)
- ZK185.1 (C2H2-type domain-containing protein;Coiled-coil domain-containing protein 52)

Life stage: 202 min post first-cleavage Ce
The time period encompassing the 202nd minute post first cleavage at 20 Centigrade with respect to Sulston's lineage tree.
Identifier: WBls:0000313
Parent terms: is a occurrent; is a C. elegans life stage occurring during gastrulation; part of gastrulating embryo Ce
